X-linked chronic granulomatous disease
Saccharomyces cerevisiae S288C, Alliance of Genome Resources disease annotations

A chronic granulomatous disease characterized by X-linked inheritance that has material basis in mutation in the CYBB gene on chromosome Xp21.1-p11.4.

Identifier: DOID:0070195
Synonyms: CDGX; CGDX; X-linked chronic granulomatous disease, cytochrome B-negative
Parent terms: is a X-linked recessive disease; is a chronic granulomatous disease
Evidence codes: IEA electronic annotation

Associated genes (4):
- AIM14 (putative metalloreductase): implicated via orthology, IEA based on CYBB (Hsa)
- FRE1 (ferric/cupric-chelate reductase): implicated via orthology, IEA based on Cybb (Mmu)
- FRE5 (putative ferric-chelate reductase): implicated via orthology, IEA based on CYBB (Hsa), Cybb (Mmu)
- FRE8 (putative ferric-chelate reductase): implicated via orthology, IEA based on CYBB (Hsa)
